# regulation of nodal signaling pathway

Organism: Danio rerio
Source: ZFIN single-gene phenotypes, by affected structure or process
Aspect: biological process

Any process that modulates the frequency, rate or extent of nodal signaling pathway.

Genes whose perturbation gives this phenotype (1):
- ybx1 (Y box binding protein 1): (process quality) ybx1<sa42/+> ZDB-PUB-130919-1

Identifier: GO:1900107
Synonyms: regulation of nodal signaling; regulation of nodal signalling pathway
Parent terms: is a regulation of activin receptor signaling pathway
Regulates: regulates nodal signaling pathway
